# GOBP_RESPONSE_TO_INDOLE_3_METHANOL

Organism: Homo sapiens
Source: MSigDB 2026.2.Hs, GO biological process

response to indole-3-methanol

Members (6):
CDH1 CTNNB1 CASP9 CTNNA1 JUP BRCA1

Exact source: GO:0071680
